resistance to chemicals: decreased (curcumin)
Saccharomyces cerevisiae S288C, Saccharomyces Genome Database phenotype annotations

Parent terms: is a resistance to chemicals: decreased

Genes whose perturbation gives this phenotype (60):
- AFT1 (DNA-binding transcription factor AFT1): null, homozygous diploid, curcumin sensitivity is rescued by addition of 50 uM Fe2SO4 PMID:21908599; null, homozygous diploid, competitive growth, competitive growth for 5 generations in 150 uM curcumin PMID:21908599; null, heterozygous diploid, systematic mutation set PMID:24360837
- ATX1 (copper metallochaperone ATX1): null, homozygous diploid, curcumin sensitivity is rescued by addition of 50 uM Fe2SO4 or 500 uM Cu2SO4 PMID:21908599; null, homozygous diploid, competitive growth, competitive growth for 5 generations in 150 uM curcumin PMID:21908599; null, homozygous diploid, systematic mutation set PMID:24360837
- BRO1 (Bro1p): null, homozygous diploid, systematic mutation set PMID:24360837
- CCC2 (Cu(2+)-transporting P-type ATPase CCC2): null, homozygous diploid, curcumin sensitivity is rescued by addition of 50 uM Fe2SO4 or 500 uM Cu2SO4 PMID:21908599; null, homozygous diploid, competitive growth, competitive growth for 5 generations in 150 uM curcumin PMID:21908599; null, homozygous diploid, systematic mutation set PMID:24360837
- COG6 (Golgi transport complex subunit COG6): null, homozygous diploid, competitive growth, competitive growth for 5 generations in 150 uM curcumin PMID:21908599
- COX20 (Cox20p): null, homozygous diploid, systematic mutation set PMID:24360837
- CTR1 (high-affinity Cu transporter CTR1): null, homozygous diploid, curcumin sensitivity is rescued by addition of 50 uM Fe2SO4 PMID:21908599; null, homozygous diploid, competitive growth, competitive growth for 5 generations in 150 uM curcumin PMID:21908599; null, heterozygous diploid, systematic mutation set PMID:24360837
- ERG3 (C-5 sterol desaturase): null, homozygous diploid, curcumin sensitivity is rescued by addition of 50 uM Fe2SO4 PMID:21908599; null, homozygous diploid, competitive growth, competitive growth for 5 generations in 150 uM curcumin PMID:21908599
- ERG4 (delta(24(24(1)))-sterol reductase): null, homozygous diploid, competitive growth, competitive growth for 5 generations in 150 uM curcumin PMID:21908599
- ERV14 (cornichon family protein): null, homozygous diploid, curcumin sensitivity is rescued by addition of 50 uM Fe2SO4 PMID:21908599; null, homozygous diploid, competitive growth, competitive growth for 5 generations in 150 uM curcumin PMID:21908599
- FET3 (ferroxidase FET3): null, homozygous diploid, curcumin sensitivity is rescued by addition of 50 uM Fe2SO4 or 500 uM Cu2SO4 PMID:21908599; null, homozygous diploid, competitive growth, competitive growth for 5 generations in 150 uM curcumin PMID:21908599; null, homozygous diploid, systematic mutation set PMID:24360837
- FTR1 (high-affinity iron permease FTR1): null, homozygous diploid, curcumin sensitivity is rescued by addition of 50 uM Fe2SO4 PMID:21908599; null, homozygous diploid, competitive growth, competitive growth for 5 generations in 150 uM curcumin PMID:21908599; null, homozygous diploid, systematic mutation set PMID:24360837
- GAL11 (Gal11p): null, homozygous diploid, curcumin sensitivity is rescued by addition of 50 uM Fe2SO4 PMID:21908599; null, homozygous diploid, competitive growth, competitive growth for 5 generations in 150 uM curcumin PMID:21908599
- GCN1 (Gcn1p): null, homozygous diploid, systematic mutation set PMID:24360837
- GCN5 (histone acetyltransferase GCN5): null, classical genetics PMID:24513187; null, classical genetics PMID:26218133
- GEF1 (Gef1p): null, homozygous diploid, curcumin sensitivity is rescued by addition of 50 uM Fe2SO4 or 500 uM Cu2SO4 PMID:21908599; null, homozygous diploid, competitive growth, competitive growth for 5 generations in 150 uM curcumin PMID:21908599; null, homozygous diploid, systematic mutation set PMID:24360837
- HDA1 (histone deacetylase HDA1): null, classical genetics PMID:26218133
- HTZ1 (histone H2AZ): null, homozygous diploid, competitive growth, competitive growth for 5 generations in 150 uM curcumin PMID:21908599
- LAM1 (Lam1p): null, homozygous diploid, curcumin sensitivity is rescued by addition of 50 uM Fe2SO4 PMID:21908599; null, homozygous diploid, competitive growth, competitive growth for 5 generations in 150 uM curcumin PMID:21908599
- LEM3 (Lem3p): null, homozygous diploid, curcumin sensitivity is rescued by addition of 50 uM Fe2SO4 PMID:21908599; null, homozygous diploid, competitive growth, competitive growth for 5 generations in 150 uM curcumin PMID:21908599
- MAC1 (Mac1p): null, homozygous diploid, curcumin sensitivity is rescued by addition of 50 uM Fe2SO4 or 500 uM Cu2SO4 PMID:21908599; null, homozygous diploid, competitive growth, competitive growth for 5 generations in 150 uM curcumin PMID:21908599; null, heterozygous diploid, systematic mutation set PMID:24360837
- MRF1 (Mrf1p): null, homozygous diploid, systematic mutation set PMID:24360837
- MSS2 (Mss2p): null, homozygous diploid, systematic mutation set PMID:24360837
- PGD1 (Pgd1p): null, homozygous diploid, competitive growth, competitive growth for 5 generations in 150 uM curcumin PMID:21908599
- PHO86 (Pho86p): null, homozygous diploid, competitive growth, competitive growth for 5 generations in 150 uM curcumin PMID:21908599
- RAV1 (Rav1p): null, homozygous diploid, competitive growth, competitive growth for 5 generations in 150 uM curcumin PMID:21908599
- RAV2 (Rav2p): null, homozygous diploid, competitive growth, competitive growth for 5 generations in 150 uM curcumin PMID:21908599
- RIC1 (Ric1p): null, homozygous diploid, competitive growth, competitive growth for 5 generations in 150 uM curcumin PMID:21908599
- RIP1 (ubiquinol--cytochrome-c reductase catalytic subunit RIP1): null, homozygous diploid, systematic mutation set PMID:24360837
- RPD3 (histone deacetylase RPD3): null, classical genetics PMID:26218133
- RSM19 (mitochondrial 37S ribosomal protein uS19m RSM19): null, homozygous diploid, systematic mutation set PMID:24360837
- RTT109 (H3 histone acetyltransferase RTT109): null, classical genetics PMID:26218133
- SAC1 (phosphatidylinositol-3-phosphatase SAC1): null, homozygous diploid, curcumin sensitivity is rescued by addition of 50 uM Fe2SO4 PMID:21908599; null, homozygous diploid, competitive growth, competitive growth for 5 generations in 150 uM curcumin PMID:21908599
- SIP3 (Sip3p): null, homozygous diploid, competitive growth, competitive growth for 5 generations in 150 uM curcumin PMID:21908599
- SIR2 (NAD-dependent histone deacetylase SIR2): null, classical genetics PMID:26218133
- SOD2 (superoxide dismutase SOD2): null, classical genetics, reduction in growth in cur curcumin-treated cells relative to wt, suggesting that curcumin induces o PMID:39273040
- SPT3 (transcriptional regulator SPT3): null, homozygous diploid, competitive growth, competitive growth for 5 generations in 150 uM curcumin PMID:21908599
- TLG2 (t-SNARE syntaxin TLG2): null, homozygous diploid, competitive growth, competitive growth for 5 generations in 150 uM curcumin PMID:21908599
- VMA1 (H(+)-transporting V1 sector ATPase subunit A): null, homozygous diploid, competitive growth, competitive growth for 5 generations in 150 uM curcumin PMID:21908599; null, homozygous diploid, systematic mutation set PMID:24360837
- VMA13 (H(+)-transporting V1 sector ATPase subunit H): null, homozygous diploid, curcumin sensitivity is rescued by addition of 50 uM Fe2SO4 PMID:21908599; null, homozygous diploid, competitive growth, competitive growth for 5 generations in 150 uM curcumin PMID:21908599
- VMA21 (Vma21p): null, homozygous diploid, curcumin sensitivity is rescued by addition of 50 uM Fe2SO4 PMID:21908599; null, homozygous diploid, competitive growth, competitive growth for 5 generations in 150 uM curcumin PMID:21908599
- VMA22 (Vma22p): null, homozygous diploid, competitive growth, competitive growth for 5 generations in 150 uM curcumin PMID:21908599
- VMA3 (H(+)-transporting V0 sector ATPase subunit c): null, homozygous diploid, curcumin sensitivity is rescued by addition of 50 uM Fe2SO4 PMID:21908599; null, homozygous diploid, competitive growth, competitive growth for 5 generations in 150 uM curcumin PMID:21908599
- VMA5 (H(+)-transporting V1 sector ATPase subunit C): null, homozygous diploid, competitive growth, competitive growth for 5 generations in 150 uM curcumin PMID:21908599
- VMA7 (H(+)-transporting V1 sector ATPase subunit F): null, homozygous diploid, competitive growth, competitive growth for 5 generations in 150 uM curcumin PMID:21908599
- VPS24 (ESCRT-III subunit protein VPS24): null, homozygous diploid, systematic mutation set PMID:24360837
- VPS27 (ESCRT-0 subunit protein VPS27): null, homozygous diploid, systematic mutation set PMID:24360837
- VPS36 (ESCRT-II subunit protein VPS36): null, homozygous diploid, competitive growth, competitive growth for 5 generations in 150 uM curcumin PMID:21908599
- VPS52 (Vps52p): null, homozygous diploid, competitive growth, competitive growth for 5 generations in 150 uM curcumin PMID:21908599
- VPS61 (Dubious open reading frame; unlikely to encode a functional protein, based on available experimental and comparative sequence data; not conserved in closely related Saccharomyces species; 4% of ORF overlaps the verified gene RGP1; deletion causes a vacuolar protein sorting defect): null, homozygous diploid, competitive growth, competitive growth for 5 generations in 150 uM curcumin PMID:21908599
- VPS63 (Vps63p): null, homozygous diploid, competitive growth, competitive growth for 5 generations in 150 uM curcumin PMID:21908599
- YCL007C: null, homozygous diploid, systematic mutation set PMID:24360837
- YCL046W: null, homozygous diploid, competitive growth, competitive growth for 5 generations in 150 uM curcumin PMID:21908599
- YDR269C: null, homozygous diploid, competitive growth, competitive growth for 5 generations in 150 uM curcumin PMID:21908599; null, homozygous diploid, systematic mutation set PMID:24360837
- YDR271C: null, homozygous diploid, competitive growth, competitive growth for 5 generations in 150 uM curcumin PMID:21908599; null, homozygous diploid, systematic mutation set PMID:24360837
- YDR455C: null, homozygous diploid, competitive growth, competitive growth for 5 generations in 150 uM curcumin PMID:21908599
- YKU70 (ATP-dependent DNA helicase YKU70): null, heterozygous diploid, systematic mutation set PMID:24360837
- YMR031W-A: null, homozygous diploid, competitive growth, competitive growth for 5 generations in 150 uM curcumin PMID:21908599
- YPK1 (serine/threonine protein kinase YPK1): null, homozygous diploid, competitive growth, competitive growth for 5 generations in 150 uM curcumin PMID:21908599
- YPR123C: null, heterozygous diploid, systematic mutation set PMID:24360837; null, homozygous diploid, systematic mutation set PMID:24360837
